Foxa3 (forkhead box A3)
Mus musculus, TransmiR v3, ChIP-seq

Level 1: binding at a predicted promoter (45):
- mmu-mir-1941
- mmu-mir-350
- mmu-mir-1843a
- mmu-mir-6982
- mmu-mir-6922
- mmu-mir-12195
- mmu-mir-6900
- mmu-mir-1895
- mmu-mir-599
- mmu-mir-1960
- mmu-mir-692-1
- mmu-mir-5119
- mmu-mir-153
- mmu-mir-5135
- mmu-mir-3471-2
- mmu-mir-875
- mmu-mir-378c
- mmu-mir-7685
- mmu-mir-93
- mmu-mir-3059
- mmu-mir-5124a
- mmu-mir-6338
- mmu-mir-106b
- mmu-mir-6921
- mmu-mir-28a
- mmu-mir-1970c
- mmu-mir-3086
- mmu-mir-7578
- mmu-mir-5615-1
- mmu-mir-26a-1
- mmu-mir-7062
- mmu-mir-12191
- mmu-mir-6896
- mmu-mir-25
- mmu-mir-3473f
- mmu-mir-3084-2
- mmu-mir-1930
- mmu-mir-6420
- mmu-mir-7220
- mmu-let-7g
- mmu-mir-1981
- mmu-mir-6899
- mmu-mir-6236
- mmu-mir-1893
- mmu-mir-101c

Level 2: binding at a promoter supported by high-throughput data (12):
- mmu-mir-6966
- mmu-mir-6945
- mmu-mir-7017
- mmu-mir-5130
- mmu-mir-199a-2
- mmu-mir-143
- mmu-mir-214
- mmu-mir-145a
- mmu-mir-1938
- mmu-mir-3064
- mmu-mir-207
- mmu-mir-5122
